EPIRUBICIN
Homo sapiens, DGIdb

Targets (36):
- ABCB1 (ATP binding cassette subfamily B member 1): NCI
- ABCC1 (ATP binding cassette subfamily C member 1 (ABCC1 blood group)): PharmGKB
- ABCC2 (ATP binding cassette subfamily C member 2): PharmGKB
- ABCG2 (ATP binding cassette subfamily G member 2 (JR blood group)): PharmGKB
- BCL2 (BCL2 apoptosis regulator): NCI
- BIRC5 (baculoviral IAP repeat containing 5): NCI
- CBR3 (carbonyl reductase 3): PharmGKB
- CCNK (cyclin K): PharmGKB
- CHD1 (chromodomain helicase DNA binding protein 1): TEND, TdgClinicalTrial
- EPHA6 (EPH receptor A6): PharmGKB
- ERBB2 (erb-b2 receptor tyrosine kinase 2): NCI
- FOXO1 (forkhead box O1): PharmGKB
- FOXP3 (forkhead box P3): CIViC
- GCKR (glucokinase regulator): PharmGKB
- GNL3 (G protein nucleolar 3): PharmGKB
- HMMR (hyaluronan mediated motility receptor): PharmGKB
- IGF2BP2 (insulin like growth factor 2 mRNA binding protein 2): PharmGKB
- INSR (insulin receptor): PharmGKB
- IRS1 (insulin receptor substrate 1): PharmGKB
- KCNQ1 (potassium voltage-gated channel subfamily Q member 1): PharmGKB
- MDM4 (MDM4 regulator of p53): PharmGKB
- MISP (mitotic spindle positioning): PharmGKB
- NOS1 (nitric oxide synthase 1): PharmGKB
- PERP (p53 apoptosis effector related to PMP22): PharmGKB
- PIK3R2 (phosphoinositide-3-kinase regulatory subunit 2): PharmGKB
- PPP2R5D (protein phosphatase 2 regulatory subunit B'delta): PharmGKB
- RBX1 (ring-box 1): PharmGKB
- SERPINE1 (serpin family E member 1): NCI
- SLC28A3 (solute carrier family 28 member 3): PharmGKB
- SLCO1B1 (solute carrier organic anion transporter family member 1B1): PharmGKB
- SPIDR (scaffold protein involved in DNA repair): PharmGKB
- TOP2A (DNA topoisomerase II alpha): PharmGKB, TEND, TTD, TdgClinicalTrial
- TP53 (tumor protein p53): JAX-CKB, PharmGKB
- TP53AIP1 (tumor protein p53 regulated apoptosis inducing protein 1): PharmGKB
- TUBB2A (tubulin beta 2A class IIa): PharmGKB
- TYMSOS (TYMS opposite strand RNA): PharmGKB
